Gene list: PMC5291205-srep41905-s3.xlsx-LPS Datasets gmx-Conserved Gene Regulation During Acute Inflammation Between Zebrafish And Mammals IRF6
Species: Homo sapiens
Database: Enrichr library Rummagene transcription factors
Study: PMC5291205
Set type: gene sets mined from supplementary tables of open-access papers
Resource: https://rummagene.com/

Genes (290):
ACOD1, ADAD2, ADAMTS4, ADAR, ADGRA1, ADH7, AIFM2, AKAP12, AMTN, APBB3, APOBEC1, APOBEC2, APOH, ARHGAP26, ARHGAP8, ARL5C, ASB4, ASTL, ATF3, BATF, BCL3, BEAN1, BIRC3, BPIFC, BST2,
BTBD16, BTG2, BTN1A1, C3, C4A, C4B, C4B_2, CAMP, CASP4, CASP5, CCL17, CCL18, CCL2, CCL3, CCL3L1, CCL3L3, CCL4, CCL4L1, CCL4L2, CCL5, CCL7, CCR7, CD14, CD274, CD40,
CD44, CD69, CD79A, CD83, CDH26, CDH5, CDKN1A, CDKN2A, CH25H, CHIT1, CHL1, CLEC4D, CLEC4G, CP, CPLX4, CSF1, CSF2, CSF3, CSRNP1, CST8, CTPS1, CTSL, CTSV, CXCL1, CXCL10,
CXCL11, CXCL13, CXCL2, CXCL3, CXCL5, CXCL6, CXCL9, CXCR2, CYBB, CYP11A1, DEFB1, DHX58, DIO2, DNASE1L3, DUSP8, DYDC2, EBI3, EDN1, EFHD2, EGR1, ENO2, ESR2, FAS, FCGR1A, FCGR1BP,
FGB, FGG, FGL2, FOS, FOSB, GBP1, GBP2, GBP3, GBP5, GCH1, GDF15, GNA13, GPR18, GPR183, GZMB, GZMH, HAMP, HAND1, HAP1, HCAR2, HCAR3, HCK, HESX1, HMOX1, HP,
HPR, HPX, HSD3B1, HSD3B2, ICAM1, IFIH1, IFIT1, IFIT1B, IFIT2, IFIT3, IGFBP1, IL1B, IL1RN, IL22, IL36A, IL4I1, IL6, INHA, INHBB, IRAK3, IRF1, IRGM, ISG15, ISG20, KLF6,
KLHL29, KRT20, LAG3, LCN2, LGALS3BP, LGALS9, LGALS9B, LGALS9C, LNX1, LRG1, LRRC7, LSP1, LY6D, LYVE1, MADCAM1, MARCKSL1, MARCO, MC2R, MEFV, MEIG1, MGST2, MITD1, MLKL, MMP13, MMP20,
MMP25, MMP7, MMP8, MPO, MRAP, MS4A10, MT4, MX1, MX2, MYD88, MYO1G, NFKB2, NFKBIE, NFKBIZ, NPAS2, NPPB, NR5A1, NTS, OAS2, OASL, P2RX7, PANX1, PARP12, PARP14, PARP9,
PCGF2, PDCL2, PDE4B, PDK4, PKIB, PLAC8, PLCB1, PLEKHA4, PPM1J, PROCR, PRSS35, PSMB10, PSMB8, PSMB9, PTGIR, PTGS2, PTPN22, PTX3, RALGDS, REG3G, REL, RELB, RGS1, RHOB, RIGI,
RNF125, RNF213, RSAD2, RTP4, RXFP1, S100A8, S100A9, SAA4, SAMHD1, SAMSN1, SCARB1, SCT, SERPINB7, SERPINE1, SLC10A6, SLC15A3, SLC16A6, SLC2A6, SLC34A2, SLC38A3, SLC6A2, SNX10, SOCS1, SOCS3, SPHK1,
SPIB, SSH1, SSH3, STAR, STAT1, STAT2, STAT3, STEAP4, STX11, SYT12, TACR2, TAP1, TAP2, TAPBPL, TGIF1, TIFA, TIMP1, TLR2, TMC5, TNFAIP3, TNFRSF1B, TNIP1, TOR3A, TRANK1, TREX1,
TRIB3, TRIM25, TRIM26, UBD, UBE2L6, UPP1, UPP2, USP18, USP41P, USP43, VCAM1, ZBP1, ZC3H12A, ZC3H12D, ZC3HAV1
